Organism: Homo sapiens
Source: TISSUES (Jensen lab), knowledge channel; confidence from 1 to 5
Aspect: BrendaTissueOBO

Genes annotated directly: confidence 4, UniProtKB-RC (9):
- ADD2 (adducin 2)
- DMTN (dematin actin binding protein)
- BLVRB (biliverdin reductase B)
- ADD1 (adducin 1)
- MT1E (metallothionein 1E)
- CD44 (CD44 molecule (IN blood group))
- EPB41 (erythrocyte membrane protein band 4.1)
- MPP1 (MAGUK p55 scaffold protein 1)
- EPB42 (erythrocyte membrane protein band 4.2)

Term: reticulocyte
An immature red blood cell that appears especially during regeneration of lost blood and has a fine basophilic reticulum formed of ribosomal remains.
Identifier: BTO:0001173
Parent terms: is a erythrocyte; is a marrow cell
